dermal bone morphogenesis
Danio rerio, Gene Ontology annotations

The process in which bone which forms superficially in the organism are generated and organized.

Identifier: GO:0061972
Parent terms: is a membrane bone morphogenesis
Aspect: biological process
Evidence codes: IMP mutant phenotype

Genes annotated directly (1):
- edar (ectodysplasin A receptor): acts upstream of or within, IMP PMID:28835471
